dipeptide import across plasma membrane (GO:0140206)
Homo sapiens, miEAA, GO Annotations indirect mature

microRNAs (36):
- hsa-miR-122-5p
- hsa-miR-124-3p
- hsa-miR-125a-3p
- hsa-miR-151a-5p
- hsa-miR-1827
- hsa-miR-186-5p
- hsa-miR-302b-5p
- hsa-miR-302d-5p
- hsa-miR-378a-5p
- hsa-miR-3929
- hsa-miR-3934-5p
- hsa-miR-4421
- hsa-miR-4478
- hsa-miR-4649-3p
- hsa-miR-4668-3p
- hsa-miR-4691-3p
- hsa-miR-4722-5p
- hsa-miR-4768-3p
- hsa-miR-485-5p
- hsa-miR-548c-3p
- hsa-miR-5699-3p
- hsa-miR-640
- hsa-miR-665
- hsa-miR-6746-5p
- hsa-miR-6771-5p
- hsa-miR-6787-3p
- hsa-miR-6790-3p
- hsa-miR-6808-5p
- hsa-miR-6821-3p
- hsa-miR-6884-5p
- hsa-miR-6893-5p
- hsa-miR-7160-5p
- hsa-miR-764
- hsa-miR-7977
- hsa-miR-92b-3p
- hsa-miR-940
